Gene set: MP_ABNORMAL_ADRENAL_GLAND_MORPHOLOGY
Species: Mus musculus
Database: MSigDB 2026.2.Mm, Mammalian Phenotype Ontology
Description: any structural anomaly of the pair of endocrine glands located above the kidney that are responsible for steroid hormone secretion from the cortex and neurotransmitter (such as epinephrine and norepinephrine) secretion from the medulla
Exact source: MP:0000639

Members (170):
Atl3, Nxn, Iqcm, Nr5a1, Abca1, Nr3c1, Acoxl, Ret, Aip, Sox10, Or1e32, Klhl12, Wdr11, Hsd17b4, Lcat, Niban3, Trabd2b, Kiss1r, B9d2, Lmod3, Pex7, Apc, Mogs, Avpr1a, Morc2a,
Armc5, Brd9, Cited2, Crh, Cyp27a1, Coa5, Trim13, Npc2, Arid5b, Kcne3, Nnt, Pbx1, a, Slc23a2, Pgbd1, Ldlr, Osr1, Polb, Lepr, Slc52a2, Dusp12, Fam32a, Pex13, Ly6e, Tgfb1,
Rsad1, Eya4, Adamts1, Glrb, Crhr1, Mllt6, Nr0b1, Ntrk2, Mrgprb2, Chgb, Mrap, Gli3, Zfp521, Hmga2, Tmem237, Wt1, Cox6b1, Abcd1, Cdkn2c, Pdpk1, Tas2r102, Efna5, Drd2, Ppargc1a, Drgx,
B4galt1, Tenm4, Stx1b, Gp2, Lipa, Dlgap1, Cdkn1c, Lhx3, Pdss1, Syt1, Cyp11a1, Trabd, Cdkn1b, Gdap1, Dip2c, Erlin1, Npat, Nkx2-1, H6pd, Tlr2, Adam19, Pah, Ubtf, Erbb3, Cfd,
Tmem248, Gfm2, Serp1, Cyp11b1, Tmem35a, Spop, Brca2, Fbxo9, Cxcr2, Pdik1l, Foxd1, Pex2, Slc17a8, Ccdc198, Egln3, Bmerb1, Ddost, Katnip, Man2b2, Slc30a4, Wwox, Vav2, Hk3, Atg5, Star,
Wrn, Acd, Lamp1, Tgfb2, Gramd1b, Whrn, 2510009E07Rik, Atp6v1b2, Acvr1b, Tbx19, Alad, Mb21d2, Cyp11b2, Apoe, Vgf, Cpap, Fgfr2, Lhcgr, Gpc2, Hcfc2, Pomc, Scg5, Adnp2, Catsper3, Vamp2,
Avpr1b, Fancg, Nell1, Soat1, Hsd11b1, Sptbn1, Ddx24, Naa10, Odad3, Mc2r, Mief1, Men1, Psph, Abcb9, Igf2, Aire, Anxa1, Stk26, Fcmr, Tnnc1
